Organism: Homo sapiens
Source: miEAA, MNDR precursor

microRNAs (416):
hsa-let-7b, hsa-let-7c, hsa-let-7d, hsa-let-7e, hsa-let-7g, hsa-let-7i, hsa-mir-100, hsa-mir-106a, hsa-mir-106b, hsa-mir-107, hsa-mir-10a, hsa-mir-10b, hsa-mir-1179, hsa-mir-1180, hsa-mir-1181, hsa-mir-1183, hsa-mir-1202, hsa-mir-1207, hsa-mir-122, hsa-mir-1224, hsa-mir-1227, hsa-mir-1228, hsa-mir-1229, hsa-mir-1231, hsa-mir-1234,
hsa-mir-1236, hsa-mir-1245a, hsa-mir-1245b, hsa-mir-1246, hsa-mir-1247, hsa-mir-1249, hsa-mir-1256, hsa-mir-1258, hsa-mir-125a, hsa-mir-126, hsa-mir-1260a, hsa-mir-1266, hsa-mir-127, hsa-mir-1271, hsa-mir-1273c, hsa-mir-1275, hsa-mir-1286, hsa-mir-1287, hsa-mir-1290, hsa-mir-1293, hsa-mir-1296, hsa-mir-1297, hsa-mir-1299, hsa-mir-1301, hsa-mir-1303,
hsa-mir-1305, hsa-mir-130a, hsa-mir-130b, hsa-mir-132, hsa-mir-1322, hsa-mir-1323, hsa-mir-133a-1, hsa-mir-133a-2, hsa-mir-134, hsa-mir-135b, hsa-mir-136, hsa-mir-137, hsa-mir-139, hsa-mir-140, hsa-mir-141, hsa-mir-142, hsa-mir-143, hsa-mir-144, hsa-mir-145, hsa-mir-1469, hsa-mir-146a, hsa-mir-146b, hsa-mir-1471, hsa-mir-147a, hsa-mir-147b,
hsa-mir-148a, hsa-mir-148b, hsa-mir-149, hsa-mir-150, hsa-mir-151a, hsa-mir-151b, hsa-mir-152, hsa-mir-154, hsa-mir-155, hsa-mir-15a, hsa-mir-15b, hsa-mir-17, hsa-mir-181c, hsa-mir-181d, hsa-mir-182, hsa-mir-1827, hsa-mir-183, hsa-mir-184, hsa-mir-185, hsa-mir-186, hsa-mir-187, hsa-mir-188, hsa-mir-18a, hsa-mir-18b, hsa-mir-1909,
hsa-mir-190a, hsa-mir-190b, hsa-mir-191, hsa-mir-1915, hsa-mir-192, hsa-mir-193a, hsa-mir-193b, hsa-mir-195, hsa-mir-196b, hsa-mir-197, hsa-mir-198, hsa-mir-199b, hsa-mir-19a, hsa-mir-200a, hsa-mir-200b, hsa-mir-200c, hsa-mir-202, hsa-mir-204, hsa-mir-205, hsa-mir-206, hsa-mir-208a, hsa-mir-208b, hsa-mir-20a, hsa-mir-20b, hsa-mir-21,
hsa-mir-210, hsa-mir-211, hsa-mir-2110, hsa-mir-212, hsa-mir-214, hsa-mir-215, hsa-mir-216a, hsa-mir-216b, hsa-mir-217, hsa-mir-22, hsa-mir-221, hsa-mir-222, hsa-mir-223, hsa-mir-224, hsa-mir-2355, hsa-mir-23a, hsa-mir-23b, hsa-mir-25, hsa-mir-26b, hsa-mir-27a, hsa-mir-27b, hsa-mir-28, hsa-mir-2861, hsa-mir-296, hsa-mir-297,
hsa-mir-298, hsa-mir-299, hsa-mir-29a, hsa-mir-29c, hsa-mir-300, hsa-mir-301a, hsa-mir-301b, hsa-mir-302a, hsa-mir-302b, hsa-mir-302c, hsa-mir-302d, hsa-mir-302e, hsa-mir-302f, hsa-mir-30a, hsa-mir-30b, hsa-mir-30d, hsa-mir-30e, hsa-mir-31, hsa-mir-3148, hsa-mir-3151, hsa-mir-3163, hsa-mir-3186, hsa-mir-3196, hsa-mir-32, hsa-mir-320a,
hsa-mir-320e, hsa-mir-323a, hsa-mir-323b, hsa-mir-324, hsa-mir-325, hsa-mir-326, hsa-mir-328, hsa-mir-330, hsa-mir-331, hsa-mir-335, hsa-mir-337, hsa-mir-338, hsa-mir-339, hsa-mir-33a, hsa-mir-33b, hsa-mir-340, hsa-mir-342, hsa-mir-345, hsa-mir-346, hsa-mir-34a, hsa-mir-34b, hsa-mir-34c, hsa-mir-361, hsa-mir-362, hsa-mir-363,
hsa-mir-365a, hsa-mir-365b, hsa-mir-367, hsa-mir-369, hsa-mir-370, hsa-mir-371a, hsa-mir-372, hsa-mir-373, hsa-mir-374a, hsa-mir-374b, hsa-mir-375, hsa-mir-376b, hsa-mir-376c, hsa-mir-377, hsa-mir-378a, hsa-mir-378b, hsa-mir-378c, hsa-mir-378e, hsa-mir-378f, hsa-mir-378g, hsa-mir-378h, hsa-mir-378i, hsa-mir-379, hsa-mir-381, hsa-mir-382,
hsa-mir-383, hsa-mir-384, hsa-mir-3940, hsa-mir-409, hsa-mir-410, hsa-mir-411, hsa-mir-421, hsa-mir-422a, hsa-mir-423, hsa-mir-424, hsa-mir-425, hsa-mir-4257, hsa-mir-429, hsa-mir-4306, hsa-mir-431, hsa-mir-432, hsa-mir-433, hsa-mir-448, hsa-mir-449a, hsa-mir-449b, hsa-mir-449c, hsa-mir-450b, hsa-mir-451a, hsa-mir-451b, hsa-mir-452,
hsa-mir-454, hsa-mir-455, hsa-mir-483, hsa-mir-484, hsa-mir-485, hsa-mir-487a, hsa-mir-487b, hsa-mir-488, hsa-mir-489, hsa-mir-490, hsa-mir-491, hsa-mir-492, hsa-mir-493, hsa-mir-494, hsa-mir-495, hsa-mir-497, hsa-mir-498, hsa-mir-499a, hsa-mir-499b, hsa-mir-500a, hsa-mir-500b, hsa-mir-501, hsa-mir-502, hsa-mir-503, hsa-mir-504,
hsa-mir-505, hsa-mir-506, hsa-mir-507, hsa-mir-508, hsa-mir-510, hsa-mir-511, hsa-mir-513b, hsa-mir-513c, hsa-mir-517a, hsa-mir-517c, hsa-mir-518b, hsa-mir-518c, hsa-mir-518e, hsa-mir-518f, hsa-mir-519b, hsa-mir-519c, hsa-mir-519d, hsa-mir-519e, hsa-mir-520a, hsa-mir-520b, hsa-mir-520c, hsa-mir-520d, hsa-mir-520e, hsa-mir-520f, hsa-mir-520g,
hsa-mir-520h, hsa-mir-522, hsa-mir-523, hsa-mir-524, hsa-mir-525, hsa-mir-526b, hsa-mir-527, hsa-mir-532, hsa-mir-539, hsa-mir-542, hsa-mir-544a, hsa-mir-544b, hsa-mir-545, hsa-mir-548b, hsa-mir-548c, hsa-mir-551a, hsa-mir-552, hsa-mir-557, hsa-mir-561, hsa-mir-564, hsa-mir-567, hsa-mir-569, hsa-mir-570, hsa-mir-571, hsa-mir-572,
hsa-mir-574, hsa-mir-575, hsa-mir-577, hsa-mir-582, hsa-mir-583, hsa-mir-584, hsa-mir-589, hsa-mir-590, hsa-mir-591, hsa-mir-592, hsa-mir-593, hsa-mir-595, hsa-mir-596, hsa-mir-598, hsa-mir-599, hsa-mir-600, hsa-mir-601, hsa-mir-602, hsa-mir-603, hsa-mir-605, hsa-mir-608, hsa-mir-610, hsa-mir-611, hsa-mir-612, hsa-mir-614,
hsa-mir-615, hsa-mir-616, hsa-mir-617, hsa-mir-619, hsa-mir-621, hsa-mir-622, hsa-mir-624, hsa-mir-625, hsa-mir-627, hsa-mir-628, hsa-mir-629, hsa-mir-630, hsa-mir-632, hsa-mir-633, hsa-mir-635, hsa-mir-636, hsa-mir-637, hsa-mir-638, hsa-mir-640, hsa-mir-641, hsa-mir-642a, hsa-mir-642b, hsa-mir-646, hsa-mir-647, hsa-mir-648,
hsa-mir-650, hsa-mir-652, hsa-mir-654, hsa-mir-655, hsa-mir-657, hsa-mir-658, hsa-mir-659, hsa-mir-660, hsa-mir-661, hsa-mir-662, hsa-mir-663a, hsa-mir-663b, hsa-mir-668, hsa-mir-671, hsa-mir-675, hsa-mir-708, hsa-mir-711, hsa-mir-718, hsa-mir-744, hsa-mir-758, hsa-mir-760, hsa-mir-765, hsa-mir-766, hsa-mir-767, hsa-mir-769,
hsa-mir-873, hsa-mir-874, hsa-mir-885, hsa-mir-922, hsa-mir-92b, hsa-mir-93, hsa-mir-933, hsa-mir-935, hsa-mir-938, hsa-mir-942, hsa-mir-944, hsa-mir-95, hsa-mir-96, hsa-mir-98, hsa-mir-99a, hsa-mir-99b

microRNA set: Hypertrophy left ventricular
